# COPI coating of Golgi vesicle

Organism: Aspergillus nidulans FGSC A4
Source: Gene Ontology annotations
Aspect: biological process
Evidence codes: IBA biological aspect of ancestor

The addition of COPI proteins and adaptor proteins to Golgi membranes during the formation of transport vesicles, forming a vesicle coat.

Genes annotated directly (1):
- ANIA_06033 (ADP-ribosylation factor GTPase-activating protein): involved in, IBA

Identifier: GO:0048205
Synonyms: COPI coating of Golgi-derived vesicle
Parent terms: is a Golgi transport vesicle coating; part of COPI-coated vesicle budding
